Organism: Homo sapiens
Source: Harmonizome dataset GO Biological Process Annotations 2015
Set type: biological process

Genes (8):
CTNNA1, GJA1, GJA5, GJB1, GJB2, GJC1, GJD3, PKP2

Gene list: gap junction assembly
Assembly of gap junctions, which are found in most animal tissues, and serve as direct connections between the cytoplasms of adjacent cells. They provide open channels through the plasma membrane, allowing ions and small molecules (less than approximately a thousand daltons) to diffuse freely between neighboring cells, but preventing the passage of proteins and nucleic acids. (Gene Ontology, GO_0016264)
Link: http://amigo.geneontology.org/amigo/term/GO:0016264
